19838208-TableS1
Homo sapiens, Harmonizome dataset GeneSigDB Published Gene Signatures

Study: PMID:19838208
Link: http://genesigdb.org/genesigdb/signaturedetail.jsp?signatureId=19838208-TableS1
Set type: PubMedID
Association: gene-PubMedID associations by PubMedID of publication reporting gene signature
Measurement: association by data aggregation

Genes (196):
AARD, ABCA3, ABCC3, ABLIM2, ACER3, ACSS1, ACTA2, ADH1A, AIF1L, AKR1C3, ALDH3A1, ANKRD20A11P, AOPEP, AQP3, ARHGDIB, ARHGEF37, ARID5B, ASPM, ATP10B, ATP6V1B1, AURKB, AZGP1, BCYRN1, C1orf116, CA12,
CAMK2B, CAMK2N1, CAT, CCDC69, CCL2, CCNA2, CCNB1, CCNB2, CD36, CD70, CDC42EP2, CDC45, CDCA5, CDCA7, CDH13, CDT1, CENPF, CENPM, CES2, CFI, CLDN1, CLPSL2, CNN3, CNTNAP1, CPVL,
CRACDL, CRAT, CRYAB, CXADR, CXCR4, CYP1B1, CYP4F12, CYP4F3, DBNDD2, DDAH1, DENND2D, DOCK10, DSCC1, DTL, DUSP23, E2F2, EEF1A2, ELAVL2, ELF3, EMP3, EPCAM, EPHA2, ETV5, EXO1, FAM184A,
FAP, FARP1, FGFBP1, FLRT3, FOXQ1, FRMPD1, FUCA1, FUT3, GALNT3, GINS2, GLDC, GPNMB, GPT, GSTA4, HACD4, HMMR, HRK, HSPB1, HSPB3, ICA1, ID1, ID2, ID3, IFITM1, IFITM3,
IGFBP5, IMPA2, IP6K3, IQGAP3, IRAK2, ISL1, ITGA10, ITGB2, KIF2C, KLK7, KRT10, KRT13, KRT7, KRT81, LAPTM5, LCN2, LDLR, LFNG, LIN7B, LRG1, LY6E, MBOAT7, MCM5, MCM7, MGP,
MMP28, MND1, MT1G, MT2A, MYO5C, NCAPG, NUSAP1, PAK3, PCSK1N, PDK4, PHF19, PHGDH, PIR, PKP2, PLA2G4F, PLD5, PLEK2, PMP22, PRC1, PRKD1, PSCA, RAD51AP1, RAPGEF3, RARRES1, RERG,
RHOBTB3, RIN1, RIPOR2, RMI2, RNFT2, SERPINA5, SERPINB1, SERPINF2, SIGIRR, SLC22A23, SLC25A51, SLC6A14, SLCO2A1, SMIM14, SPC25, SPRED1, SPRY1, SRGN, ST3GAL5, ST6GALNAC2, STC1, STING1, STMN3, TACC2, TCEAL3,
TESK1, THBS1, TLL1, TMEM125, TNFSF12, TNNI2, TOP2A, TROAP, TSPAN1, TTC39B, TUBB3, TUBG2, TUFT1, TUT7, UBAP1, UBE2C, UGT1A6, UHRF1, ZBTB5, ZNF488, ZNF600
